Disease: Thrombocytopenia 2
Species: Homo sapiens
Database: Rat Genome Database disease ontology annotations
Identifier: DOID:9003390
Synonyms: ANKRD26-RELATED CONDITION; ANKRD26-RELATED DISORDERS; Helmerhorst Heaton Crossen syndrome; THC2; thrombocytopenia, autosomal dominant; thrombocytopenia, autosomal dominant, 2
Parent terms: is a chromosomal disease; is a thrombocytopenia; is a Chromosome Breakage
Evidence codes: IAGP association of genotype and phenotype

Genes annotated directly (2):
- ANKRD26 (ankyrin repeat domain 26): IAGP from ClinVar; IAGP from OMIM; IAGP from ClinVar PMID:17576681; 5 more
- MASTL (microtubule associated serine/threonine kinase like): IAGP from ClinVar PMID:25741868
